microRNA set: Metabolic syndrome
Species: Homo sapiens
Database: miEAA, MNDR precursor

microRNAs (7):
hsa-mir-27b, hsa-mir-130b, hsa-mir-221, hsa-mir-33a, hsa-mir-222, hsa-mir-122, hsa-mir-143
